Gene list: HP_MUTISM
Species: Homo sapiens
Database: MSigDB 2026.2.Hs, Human Phenotype Ontology
Description: Mutism. Complete lack of speech or verbal communication in a person despite attempts to engage in conversation. Mutism as a phenomena assumes the individual has previous capacity for speech and in the pediatric population it assumes that the person is past the age of typical language development. [PMID:26709680]
Exact source: HP:0002300

Members (53):
ACTB, ACTG1, AMER1, ASAH1, ATP1A3, AXIN1, CDKL5, CHCHD10, CHMP2B, CKAP2L, COX7B, CSF1R, CTNNB1, EHMT1, FGFR1, FTL, FUS, GABBR2, GLE1, GRIN1, GRIN2A, GRN, HCCS, HNRNPA1, HNRNPA2B1,
HTT, KRAS, LRRC7, MAPT, MECP2, NDUFA6, NDUFB11, NTNG1, PIK3C2A, PLEC, PRDM8, PRPS1, PSEN1, SLC19A3, SLC2A3, SLC9A6, SMARCA2, SMC1A, SQSTM1, TARDBP, TBK1, TBP, TCF4, TMEM106B, TRANK1,
TREM2, UBE3C, VCP
